Gene list: s1pr3
Organism: Homo sapiens
Source: Harmonizome dataset GeneRIF Biological Term Annotations
Set type: biological term
Association: gene-biological term associations from literature-supported statements describing functions of genes
Measurement: association by literature curation
sphingosine-1-phosphate receptor 3. This gene encodes a member of the EDG family of receptors, which are G protein-coupled receptors. This protein has been identified as a functional receptor for sphingosine 1-phosphate and likely contributes to the regulation of angiogenesis and vascular endothelial cell function. [provided by RefSeq, Jul 2008] (NCBI Entrez Gene Database, 1903)

Genes (8):
- SPHK1 (sphingosine kinase 1)
- S1PR1 (sphingosine-1-phosphate receptor 1)
- COL1A1 (collagen type I alpha 1 chain)
- RAC1 (Rac family small GTPase 1)
- COL3A1 (collagen type III alpha 1 chain)
- S1PR2 (sphingosine-1-phosphate receptor 2)
- S1PR3 (sphingosine-1-phosphate receptor 3)
- ITGB4 (integrin subunit beta 4)
